DNA secondary structure binding (GO:0000217)
Saccharomyces cerevisiae, YeastEnrichr library GO Molecular Function 2018

Set type: genes annotated to a Gene Ontology molecular function

Genes (20):
- MSH3 (mismatch repair protein MSH3)
- DMC1 (recombinase DMC1)
- MLH1 (mismatch repair ATPase MLH1)
- RAD57 (putative DNA-dependent ATPase RAD57)
- NHP10 (Nhp10p)
- HFM1 (DNA helicase)
- RAD51 (recombinase RAD51)
- RMI1 (Rmi1p)
- SMC2 (condensin subunit SMC2)
- PMS1 (ATP-binding mismatch repair protein)
- CCE1 (cruciform cutting endonuclease)
- MLH2 (mismatch repair protein MLH2)
- HMO1 (Hmo1p)
- SPT2 (Spt2p)
- MSH2 (mismatch repair ATPase MSH2)
- HOP1 (Hop1p)
- RAD5 (DNA helicase RAD5)
- MRS1 (Mrs1p)
- MSH6 (mismatch repair ATPase MSH6)
- SMC1 (cohesin subunit SMC1)
